# Diencephalic syndrome

Organism: Homo sapiens
Source: Enrichr library Rare Diseases AutoRIF ARCHS4 Predictions
Set type: genes associated with a disease
Resource: https://amp.pharm.mssm.edu/geneshot/

Genes (200):
RPAP2, ADAMTSL3, PAH, LIFR, C9, ABCB11, C3P1, GNE, SCD5, CFH, PCSK6, A1CF, ASPA, ETNPPL, LRIG1, INTU, NFIX, DCHS1, SZT2, CREBBP, CYP2C8, HAO1, SMOC1, RASA4, HSD17B6,
DOT1L, RP5-966M1.6, SAMD4A, POGZ, MICAL3, ACSM2B, ACSM5, ATP9B, ZNF704, TMEM182, RDH16, EPHX2, AFM, TMEM38A, GYS2, CPB2, RILPL1, NUMA1, SMO, HIPK2, C4B, PKD1, MVB12B, APOF, SLC25A18,
SLC22A1, SLN, MYORG, ERVW-1, MPDZ, FGB, ITIH4, MBL2, C4BPB, YLPM1, ZNF462, RP11-958N24.1, MBD5, CPLANE1, CYP4A22, CLASP1, ADH4, MAT1A, APOA5, APCS, OLIG2, GPT, TCEA3, UNC80, C8B,
CCDC57, NEO1, C6, UGT1A1, GC, SMARCC2, SDK2, C8A, PLG, DPYS, OBSL1, HJV, ACOT11, DMGDH, SLC27A5, FMO5, LPA, HECTD4, ARID1A, MYBPC1, KNG1, SPEG, MEGF8, TIGD1, WTIP,
WDR90, SRCAP, MAOB, H6PD, CFHR4, TSC2, LRP2, SERPINA10, MYLK3, FGA, TAT, F9, PKD1P1, CFHR5, HPX, PYGM, STARD9, HDAC6, KLHL41, ZCCHC14, WNK2, PRRC2B, SLCO1B1, FRK, AGXT,
CYP2E1, LDHD, C4BPA, A1BG, DAB2IP, ABCA8, PLXNB1, MTND4P20, ARG1, HERC2, ANGPTL3, FAM241A, PTPN3, CYP2C9, C4A, PHLDB1, ECHDC2, FAM228B, SLC4A4, RGMA, HOOK3, RERE, EP300, ZNF445, PDE4DIP,
COBL, CGNL1, B4GALNT2, ZKSCAN1, HNF4A, KIAA1328, TACC2, NDRG2, PTPN13, RP11-1212A22.1, MTCL2, DTNA, CHD7, HPR, ZBTB20, PTPRS, RALGAPA2, TTC7B, CYP3A5, CYP4A11, CYP8B1, ABCA6, FSIP2, SLC25A47, ACSM2A,
ZBTB47, PKD1P6, ITIH1, ALDH1L1, SHC2, RP11-124L9.2, NPIPA1, ARHGEF10L, TNNT3, ALDH4A1, AKR1C4, ZSWIM8, CFHR2, PLCD3, ATN1, OBSCN, CFHR3, UPB1, KIF1B, INTS3, ADH1A, COBLL1, KIAA1671, NCOR2, LRP4
